developing capillary loop stage nephron group
Mus musculus, Alliance of Genome Resources curated wild-type expression

Identifier: EMAPA:28506
Parent terms: part of renal cortex
Child terms with annotated genes: cortical renal tubule (630); capillary loop renal corpuscle (172)
Aspect: anatomical structure
Further genes annotated only to more specific terms: 624

Genes expressed here (104):
- Aadac (arylacetamide deacetylase): (TS23, RNA in situ)
- Aadat (aminoadipate aminotransferase): (TS28, RNA in situ)
- Acaa1b (acetyl-Coenzyme A acyltransferase 1B): (TS23, RNA in situ)
- Akr1c6 (aldo-keto reductase family 1, member C6): (TS28, RNA in situ)
- Ano1 (anoctamin 1, calcium activated chloride channel): (TS23, RNA in situ)
- Anpep (alanyl aminopeptidase, membrane): (TS28, RNA in situ)
- Aqp1 (aquaporin 1): (TS28, RNA in situ)
- Baz2a (bromodomain adjacent to zinc finger domain, 2A): (TS23, RNA in situ)
- Bcl6b (B cell CLL/lymphoma 6, member B): (TS23, RNA in situ)
- Ca4 (carbonic anhydrase 4): (TS28, RNA in situ)
- Casp4 (caspase 4, apoptosis-related cysteine peptidase): (TS23, RNA in situ)
- Ccdc86 (coiled-coil domain containing 86): (TS23, RNA in situ)
- Ccnd1 (cyclin D1): (TS23, RNA in situ)
- Cdh6 (cadherin 6): (TS23, RNA in situ)
- Cgref1 (cell growth regulator with EF hand domain 1): (TS23, RNA in situ)
- Chrnb2 (cholinergic receptor nicotinic beta 2 subunit): (TS26, RNA in situ)
- Clcnka (chloride channel, voltage-sensitive Ka): (TS28, RNA in situ)
- Clcnkb (chloride channel, voltage-sensitive Kb): (TS26, RNA in situ)
- Cldn6 (claudin 6): (TS23, RNA in situ)
- Clic5 (chloride intracellular channel 5): (TS23, RNA in situ); (TS23, RNA in situ) PMID:19000842
- Coxfa4 (cytochrome c oxidase associated subunit FA4): (TS28, RNA in situ)
- Cpb2 (carboxypeptidase B2): (TS23, RNA in situ)
- Dll1 (delta like canonical Notch ligand 1): (TS23, RNA in situ)
- Dpf3 (double PHD fingers 3): (TS23, RNA in situ)
- Edaradd (EDAR associated via death domain): (TS23, RNA in situ)
- Egr1 (early growth response 1): (TS23, RNA in situ)
- Elavl1 (ELAV like RNA binding protein 1): (TS23, RNA in situ)
- Emx2 (empty spiracles homeobox 2): (TS23, RNA in situ)
- Eps8 (EGFR pathway substrate 8): (TS26, RNA in situ)
- Eral1 (Era like 12S mitochondrial rRNA chaperone 1): (TS23, RNA in situ)
- Esrra (estrogen related receptor, alpha): (TS23, RNA in situ)
- Etv4 (ets variant 4): (TS23, RNA in situ)
- Fabp3 (fatty acid binding protein 3, muscle and heart): (TS28, RNA in situ)
- Fhl2 (four and a half LIM domains 2): (TS23, RNA in situ)
- Gja1 (gap junction protein, alpha 1): (TS23, RNA in situ)
- Gpc3 (glypican 3): (TS23, RNA in situ)
- Gpd1 (glycerol-3-phosphate dehydrogenase 1 (soluble)): (TS23, RNA in situ)
- Gpi1 (glucose-6-phosphate isomerase 1): (TS28, RNA in situ)
- Gpr176 (G protein-coupled receptor 176): (TS23, RNA in situ)
- Gpsm3 (G-protein signalling modulator 3 (AGS3-like, C. elegans)): (TS23, RNA in situ)
- Gpx6 (glutathione peroxidase 6): (TS28, RNA in situ)
- Greb1 (gene regulated by estrogen in breast cancer protein): (TS23, RNA in situ)
- Gsta4 (glutathione S-transferase, alpha 4): (TS26, RNA in situ)
- Hand1 (heart and neural crest derivatives expressed 1): (TS23, RNA in situ)
- Hapln1 (hyaluronan and proteoglycan link protein 1): (TS23, RNA in situ)
- Heyl (hairy/enhancer-of-split related with YRPW motif-like): (TS23, RNA in situ)
- Hipk2 (homeodomain interacting protein kinase 2): (TS26, RNA in situ)
- Hnf1b (HNF1 homeobox B): (TS23, RNA in situ)
- Hnf4a (hepatic nuclear factor 4, alpha): (TS23, RNA in situ)
- Hoxa10 (homeobox A10): (TS23, RNA in situ)
- Id2 (inhibitor of DNA binding 2): (TS23, RNA in situ)
- Id3 (inhibitor of DNA binding 3): (TS23, RNA in situ)
- Igsf5 (immunoglobulin superfamily, member 5): (TS26, RNA in situ)
- Irx1 (Iroquois homeobox 1): (TS23, RNA in situ)
- Jag1 (jagged 1): (TS23, RNA in situ) PMID:18618131; (TS23, RNA in situ)
- Kcnj1 (potassium inwardly-rectifying channel, subfamily J, member 1): (TS28, RNA in situ)
- Lama1 (laminin, alpha 1): (TS26, RNA in situ)
- Lhx1 (LIM homeobox protein 1): (TS23, RNA in situ)
- Magi2 (membrane associated guanylate kinase, WW and PDZ domain containing 2): (TS23, RNA in situ)
- Mt1 (metallothionein 1): (TS26, RNA in situ)
- Mxi1 (MAX interactor 1, dimerization protein): (TS23, RNA in situ)
- Myo15b (myosin XVB): (TS23, RNA in situ)
- P3h2 (prolyl 3-hydroxylase 2): (TS26, RNA in situ)
- Pamr1 (peptidase domain containing associated with muscle regeneration 1): (TS26, RNA in situ)
- Papss2 (3'-phosphoadenosine 5'-phosphosulfate synthase 2): (TS23, RNA in situ)
- Pax8 (paired box 8): (TS23, RNA in situ)
- Por (cytochrome p450 oxidoreductase): (TS26, RNA in situ)
- Pou3f3 (POU domain, class 3, transcription factor 3): (TS23, RNA in situ)
- Prss8 (serine protease 8 (prostasin)): (TS28, RNA in situ)
- Ptch1 (patched 1): (TS28, RNA in situ); (TS27, RNA in situ)
- Rgs5 (regulator of G-protein signaling 5): (TS23, RNA in situ)
- S100g (S100 calcium binding protein G): (TS28, RNA in situ)
- S1pr3 (sphingosine-1-phosphate receptor 3): (TS23, RNA in situ)
- Sall1 (spalt like transcription factor 1): (TS23, RNA in situ)
- Scnn1b (sodium channel, nonvoltage-gated 1 beta): (TS23, RNA in situ)
- Sema5a (sema domain, seven thrombospondin repeats (type 1 and type 1-like), transmembrane domain (TM) and short cytoplasmic domain, (semaphorin) 5A): (TS23, RNA in situ)
- Sim1 (single-minded family bHLH transcription factor 1): (TS26, RNA in situ)
- Slc22a12 (solute carrier family 22 (organic anion/cation transporter), member 12): (TS28, RNA in situ)
- Slc26a4 (solute carrier family 26, member 4): (TS28, RNA in situ)
- Slc47a1 (solute carrier family 47, member 1): (TS28, RNA in situ)
- Slc5a3 (solute carrier family 5 (inositol transporters), member 3): (TS26, RNA in situ)
- Slc67a1 (solute carrier family 67 member 1): (TS26, RNA in situ)
- Slc7a13 (solute carrier family 7, (cationic amino acid transporter, y+ system) member 13): (TS28, RNA in situ); (TS26, RNA in situ)
- Slco2a1 (solute carrier organic anion transporter family, member 2a1): (TS23, RNA in situ)
- Snrpa1 (small nuclear ribonucleoprotein polypeptide A'): (TS26, RNA in situ); (TS28, RNA in situ)
- Sox18 (SRY (sex determining region Y)-box 18): (TS23, RNA in situ)
- Sox7 (SRY (sex determining region Y)-box 7): (TS23, RNA in situ)
- Sparc (secreted acidic cysteine rich glycoprotein): (TS23, RNA in situ)
- Stard4 (StAR related lipid transfer domain containing 4): (TS23, RNA in situ)
- Stc2 (stanniocalcin 2): (TS23, RNA in situ)
- Syne4 (spectrin repeat containing, nuclear envelope family member 4): (TS26, RNA in situ)
- Tcf21 (transcription factor 21): (TS23, RNA in situ)
- Tes (testin LIM domain protein): (TS23, RNA in situ)
- Tfap2b (transcription factor AP-2 beta): (TS23, RNA in situ)
- Tgfb1i1 (transforming growth factor beta 1 induced transcript 1): (TS23, RNA in situ)
- Tinag (tubulointerstitial nephritis antigen): (TS26, RNA in situ)
- Tmem176a (transmembrane protein 176A): (TS26, RNA in situ); (TS28, RNA in situ)
- Tnnc1 (troponin C, cardiac/slow skeletal): (TS28, RNA in situ)
- Tpi1 (triosephosphate isomerase 1): (TS28, RNA in situ)
- Ttc36 (tetratricopeptide repeat domain 36): (TS23, RNA in situ)
- Ugt1a10 (UDP glycosyltransferase 1 family, polypeptide A10): (TS26, RNA in situ)
- Ugt1a6b (UDP glucuronosyltransferase 1 family, polypeptide A6B): (TS26, RNA in situ)
- Ugt2b34 (UDP glucuronosyltransferase 2 family, polypeptide B34): (TS28, RNA in situ)
- Uqcrc1 (ubiquinol-cytochrome c reductase core protein 1): (TS28, RNA in situ)
